Gene list: Pseudolymphoma
Species: Homo sapiens
Database: Harmonizome dataset CTD Gene-Disease Associations
Link: http://ctdbase.org/detail.go?type=disease&acc=MESH:D019310
Set type: disease
Association: gene-disease associations by manual literature curation
Measurement: association by literature curation

Genes (50):
SLC22A7 DNAJA1 UNG DNAJC6 RIOK2 UGT1A6 CEP57 DNAJC5 SULT1A1 POR SCN1A MGAT2 GSTA2 UGT1A1 EFNB1 FZD4 ABCC1 ST13 ASL SP3 ENPEP PGRMC1 SHMT1 ENPP1 NR3C1
IHH CHKA ABCC2 GSTM1 PLTP CD47 NUCLEOLIN DDIT3 LPIN1 MAFB PPP3CA F10 TKT HERPUD1 UGDH TUBA1A UGT2B28 MYC MARCKS MAP2K6 NR1I2 ABCB1 FADS2 AKR7A3 DNAJB9
